Christianson syndrome
Drosophila melanogaster, Alliance of Genome Resources disease annotations

A syndromic X-linked intellectual disability characterized by microcephaly, impaired ocular movements, progressive severe global developmental delay, developmental regression, hypotonia, abnormal movements, and early-onset seizures of variable types that has material basis in mutation in hemizygous mutation in the SLC9A6 gene on chromosome Xq26.

Identifier: DOID:0060825
Synonyms: Angelman syndrome-like; Christianson type of X-linked syndromic intellectual developmental disorder; Mental Retardation, Microcephaly, Epilepsy, and Ataxia Syndrome; MRXSCH; syndromic X-linked intellectual developmental disorder, Christianson type; syndromic X-linked mental retardation, Christianson type
Parent terms: is a syndromic X-linked intellectual disability; is a X-linked dominant disease; is a microcephaly; is a ocular motility disease; is a epilepsy; is a Ataxia
Evidence codes: IEA electronic annotation

Associated genes (1):
- Nhe3 (Na[+]/H[+] hydrogen exchanger 3): implicated via orthology, IEA based on SLC9A6 (Hsa), Slc9a6 (Mmu)
